Inositol phosphate
Homo sapiens, Harmonizome dataset HMDB Metabolites of Enzymes

Link: http://www.hmdb.ca/metabolites/HMDB02985
Set type: metabolite
Association: protein-metabolite associations by manual literature curation
Measurement: association by literature curation

Genes (7):
- ANXA3 (annexin A3)
- BPNT2 (3'(2'), 5'-bisphosphate nucleotidase 2)
- GDPD2 (glycerophosphodiester phosphodiesterase domain containing 2)
- IMPA1 (inositol monophosphatase 1)
- IMPA2 (inositol monophosphatase 2)
- ISYNA1 (inositol-3-phosphate synthase 1)
- MTM1 (myotubularin 1)
